Cell type: Endothelial cells
Species: Homo sapiens
Database: PanglaoDB
Organ: Vasculature
Germ layer: Mesoderm

Canonical markers (184):
CD93, APOLD1, PROX1, ACKR1, CARD10, OIT3, THBD, SEMA7A, EDNRB, CLEC14A, CLEC4G, FLI1, NHERF2, VEGFC, FCN2, CXCL1, INMT, TSPAN8, MMRN2, PALMD, EMP1, CD46, MGP, GJA5, ID1,
DLL4, IGFBP7, PDGFB, LIFR, ICAM2, TEK, CCL14, CALCRL, EPAS1, CD36, PTGDS, CRHBP, HEY1, RASGRP3, BMX, CCN2, EGFL7, VWF, ADIRF, TCF15, LYVE1, XDH, NOSTRIN, RBP7, FABP4,
APLN, FHL2, PROCR, FOXF2, BIRC2, RGS5, FLT4, PODXL, SEMA3D, NPR1, ECE1, PLVAP, SELE, ERG, FAM167B, PRKCH, C1QTNF1, CAV1, ADGRL4, RNASE1, TBX1, RAMP3, PCDH12, ROBO4, CASZ1,
AQP7, BTNL9, GPIHBP1, CYP1B1, NOS3, CD34, BDP1, ETS1, PCAT19, SRGN, ID3, GLYCAM1, LTC4S, SLC38A5, PLEC, TGFBR2, CLEC1B, TIMP3, SOX7, C7, SLC7A5, ELK3, HEXIM1, RPRM, TM4SF1,
PECAM1, SLCO1C1, FOXF1, LOX, SCARF1, CDKN1C, MCAM, VCAM1, SLC2A1, NRP2, ECSCR, RGCC, MFSD2A, PLAC8, CLDN5, PTPRB, PDPN, FLT1, THSD1, MMRN1, POSTN, GPM6A, ENG, ACVRL1, USHBP1,
CDH5, KLK1, HSPG2, ACKR5, NOTCH4, WFDC1, CD82, ADAMTS1, STAB1, VWA1, KDR, IFI27, SPARC, EMCN, MYF6, IL1A, S100A10, S100A13, CD55, GIMAP5, DPP4, MEOX2, CHST1, RND1, KCNJ8,
ARHGEF15, STAB2, RASIP1, SRPX, SOX18, SPNS2, ITGB3, MEOX1, SPARCL1, ICAM1, TMEM100, F8, MADCAM1, MGLL, CCL23, GNG11, HYAL2, APLNR, CCL19, TIE1, ADGRF5, CD300LG, CLIC4, ESM1, FCN3,
DNASE1L3, AQP1, ABCG2, IRX3, EHD3, SGK1, BMP2, CD9, MYLK

Other markers (3):
- ADORA2A (adenosine A2a receptor)
- ARAP3 (ArfGAP with RhoGAP domain, ankyrin repeat and PH domain 3)
- GJA4 (gap junction protein alpha 4)
